# autosomal dominant intellectual developmental disorder 36

Organism: Danio rerio
Source: Alliance of Genome Resources disease annotations
Evidence codes: IEA electronic annotation

An autosomal dominant intellectual developmental disorder that has material basis in an autosomal dominant mutation of the PPP2R1A gene on chromosome 19q13.41.

Associated genes (1):
- ppp2r1bb (protein phosphatase 2, regulatory subunit A, beta b): implicated via orthology, IEA based on PPP2R1A (Hsa)

Identifier: DOID:0070066
Synonyms: autosomal dominant mental retardation 36; autosomal dominant non-syndromic intellectual disability 36; HJS2; Houge-Janssens syndrome 2; MICROCEPHALY-CORPUS CALLOSUM HYPOPLASIA-INTELLECTUAL DISABILITY-FACIAL DYSMORPHISM SYNDROME; MRD36
Parent terms: is a autosomal dominant intellectual developmental disorder; is a Houge-Janssens Syndrome
